Organism: Homo sapiens
Source: ChEA3 tissue library, heart
Content: genes co-expressed with the factor in samples of this tissue

Co-expressed genes (300):
CFAP92, EMG1, NKX6-2, FRG1HP, ASRGL1, COXFA4L3, TMEM184A, RP11-574K11.31, RPL23AP65, TEN1-CDK3, UGT2B11, HOXB7, DNAAF1, HOXA9, SLC5A2, AC241377.1, ATP6AP1L, RPL13AP7, Z97634.3, FAM161B, LRRC74B, RHEX, AC007040.11, NBDY, SRARP,
ABCC6P1, SLITRK5, BMS1, GTF2IP7, MNAT1, ZYG11A, RP11-515E23.1, KCNE3, ZDHHC4, HOATZ, BPHL, GPN1, SHISAL2A, SLC44A3-AS1, KCNE5, RCAN3, OR7E12P, CALCB, NFATC3, PDXDC1, ARHGEF38, CCDC175, USP3, EIF2B2, BRI3BP,
RP11-434D12.1, U47924.6, CD99P1, TMC7, RP11-177B4.1, LRRC37BP1, HMGN2P46, GEMIN6, ANKRD18CP, CRB1, ANXA2R, IQANK1, MED6, OR7E13P, SPATA17, PCBP2P1, RCL1, OR7E14P, RP3-454G6.2, DNAAF4, SENP8, IFT38, ZNF19, BRD3OS, SLC71A3P,
AC241585.1, AC005752.10, MACC1, CHRNA5, SUGT1, ZIC1, DET1, RP1-274L7.4, RAB28P5, TMPRSS11BNL, SLC6A17, AC156455.2, ZC3H10, ERVK3-1, SYNE4, SUZ12P1, PRPF18, RNF2P1, STPG2, SCIMP, OVOL1, LRRC74BNL, EBPL, FABP7, FAM135B,
CCDC200, UBE2Q2P2, BMS1P17, SCAMP1, CWC15, SCG3, ATP2C2, GFOD3P, GFER, ATP6V0D2, BPIFB1, CTD-2568A17.1, ZNF518A, BMS1P4, MSH5-SAPCD1, RP11-467J12.4, SRP54-AS1, PIGBOS1, HAUS5, STRIP1, NBEAP1, APOBEC3A, MED4, PHKG2, DDC,
AC002429.5, OR7E38P, TRAF3IP3, GPR78, CFAP44, NKAPP1, CHST12, PCBP2, FLVCR2, BCORP1, HOXA7, HOXA1, IQCH, DCP1A, LRRC37B, CIBAR1, INSL6, RP11-308D16.2, RP11-507M3.1, HLA-L, SMIM8, AKAP17BP, RP11-472I20.5, HECW1, CA5B,
KLRK1, BMS1P2, TPTE2P2, TIRAP, EEF2KMT, DGCR5, AC006116.20, UHRF2P1, HOXA3, CASP8AP2, HSD17B13, KHDRBS2, ZNF550, KCNE2, KCNJ13, TAC4, RP11-497H16.7, PGCKA1, ADAM20P1, RSPH10B, RP11-496H1.1, TZMP1, AC093642.5, SLC12A5, LASP1NB,
SLC24A4, POLR1HASP, RSU1P3, UBE2Q2P1, ANKRD20A11P, FXYD2, RP11-64C12.3, RBFA, RAB40A, ZNF154, SEPTIN7P6, NYAP2, OR7E126P, PARGP1, FAM186A, C3orf80, RP1-283E3.4, IDI2, PAX9, SLC37A4, POLR1H, PPP1R2, RP11-834C11.7, PTPRVP, RP11-795F19.5,
CDR1, CSNK1G1, DPYS, UBE2L3, KIAA0040, GHRL, GLUD2, ZNF718, MRPS31P4, PRIM2, ENPP7P1, RSU1P2, VDAC1P8, TPTE2P6, RP1, RP11-506B6.7, AC130709.1, AC000095.12, TAT, PLA2G4E, HAPSTR1, SUGT1P3, ACKR5, SIGLEC6, WDR89,
MISFA, UGT2B15, NSFL1C, UGT2B7, SPINK7, ENPP7P4, ALG1L2, MKRN3, MAL2, KCNK15, ATP13A5, PA2G4P4, RP11-206L10.8, RP13-33H18.1, EIF4ENIF1, KRT18P60, RPL23AP51, GLUD1P2, ADAM20, RP11-18B3.2, RP11-815J4.6, BEAN1, CFAP47, ANOS2P, ZNF839P1,
RBBP4P1, BMS1P7, CHST6, TEX21P, RP11-1277A3.2, BMS1P8, ZBTB32, RPL23AP34, ANKRD20A3P, AC016582.2, CEP164P1, LRRC37A11P, C14orf93, DONSON, GPR79P, RP11-551L14.8, PRSS51, RAB42, STPG4, UGT2A3, AC004381.8, TMED11P, RP11-6L6.2, RITA1, RP1-37E16.12,
MUC5B, ANKRD20A5P, ACMSD, HNRNPCP2, AC009120.3, IL36RN, CTB-167G5.6, C20orf204, TAS2R12P, KIF27, ALDH3B2, ALPP, RP11-403I13.4, ULK4P3, CC2D2B, AQP2, UCHL3, RP11-466F5.6, ST13P15, RP11-885B4.2, TMEM191B, FUT4, DRC11L, CENPBD1P, RP11-353N4.5

Transcription factor: ZNF385C (zinc finger protein 385C)
